Organism: Danio rerio
Source: FishEnrichr library Phenotype GeneRIF Predicted zscore
Set type: genes predicted for the term from their co-expression with genes already linked to it

Genes (88):
- acvr2ba (activin A receptor type 2Ba)
- ajuba (ajuba LIM protein)
- akt2 (AKT serine/threonine kinase 2)
- arxa (aristaless related homeobox a)
- aspm (assembly factor for spindle microtubules)
- atr (ATR checkpoint kinase)
- axin1 (axin 1)
- boc (BOC cell adhesion associated, oncogene regulated)
- cdon (cell adhesion associated, oncogene regulated)
- cemip2 (cell migration inducing hyaluronidase 2)
- col18a1a (collagen type XVIII alpha 1 chain a)
- col4a5 (collagen type IV alpha 5 chain)
- col4a6 (collagen, type IV, alpha 6)
- ctbp1 (C-terminal binding protein 1)
- ctcf (CCCTC-binding factor (zinc finger protein))
- dag1 (dystroglycan 1)
- dbx1b (developing brain homeobox 1b)
- dld (deltaD)
- dock1 (dedicator of cytokinesis 1)
- dvl2 (dishevelled segment polarity protein 2)
- epha4a (eph receptor A4a)
- ewsr1a (EWS RNA binding protein 1a)
- fbn3 (fibrillin 3)
- fgfr1a (fibroblast growth factor receptor 1a)
- fgfr2 (fibroblast growth factor receptor 2)
- flncb (filamin C, gamma b (actin binding protein 280))
- fras1 (Fraser extracellular matrix complex subunit 1)
- frem1b (Fras1 related extracellular matrix 1b)
- frem3 (Fras1 related extracellular matrix 3)
- fzd7a (frizzled class receptor 7a)
- gfpt1 (glutamine--fructose-6-phosphate transaminase 1)
- gja2 (gap junction protein, alpha 2)
- gli1 (GLI family zinc finger 1)
- gli2a (GLI family zinc finger 2a)
- gli2b (GLI family zinc finger 2b)
- greb1 (growth regulating estrogen receptor binding 1)
- gspt1l (G1 to S phase transition 1, like)
- hcfc1a (host cell factor C1a)
- hdac1 (histone deacetylase 1)
- hmcn2 (hemicentin 2)
- hoxb1a (homeobox B1a)
- hoxb4a (homeobox B4a)
- hoxd4a (homeobox D4a)
- igf2bp1 (insulin like growth factor 2 mRNA binding protein 1)
- isl2a (ISL LIM homeobox 2a)
- kat6a (lysine acetyltransferase 6A)
- lama1 (laminin subunit alpha 1)
- lamb1a (laminin subunit beta 1a)
- lfng (LFNG O-fucosylpeptide 3-beta-N-acetylglucosaminyltransferase)
- meis1b (Meis homeobox 1 b)
- meis3 (myeloid ecotropic viral integration site 3)
- mmp15b (matrix metallopeptidase 15b)
- myh10 (myosin, heavy chain 10, non-muscle)
- ncapd2 (non-SMC condensin I complex, subunit D2)
- neurog1 (neurogenin 1)
- nkx6-1 (NK6 homeobox 1)
- nos1 (nitric oxide synthase 1 (neuronal))
- notch3 (notch receptor 3)
- nr2e1 (nuclear receptor subfamily 2, group E, member 1)
- nr2f1a (nuclear receptor subfamily 2, group F, member 1a)
- nucleolin (nucleolin multifunctional protein)
- pcdh18b (protocadherin 18b)
- pou3f2b (POU class 3 homeobox 2b)
- ptch2 (patched 2)
- rad21a (RAD21 cohesin complex component a)
- sae1 (SUMO1 activating enzyme subunit 1)
- scrib (scribble planar cell polarity protein)
- smarca4a (SWI/SNF related BAF chromatin remodeling complex subunit ATPase 4a)
- smarcc1a (SWI/SNF related BAF chromatin remodeling complex subunit C1a)
- smo (smoothened, frizzled class receptor)
- smyhc1 (slow myosin heavy chain 1)
- sox11b (SRY-box transcription factor 11b)
- sox5 (SRY-box transcription factor 5)
- sox9a (SRY-box transcription factor 9a)
- ssrp1a (structure specific recognition protein 1a)
- tcf3a (transcription factor 3a)
- tfap2a (transcription factor AP-2 alpha)
- tnnt2c (troponin T2c, cardiac)
- tnnt3a (troponin T type 3a (skeletal, fast))
- top2a (DNA topoisomerase II alpha)
- top2b (DNA topoisomerase II beta)
- ttk (ttk protein kinase)
- uhrf1 (ubiquitin-like with PHD and ring finger domains 1)
- vangl2 (VANGL planar cell polarity protein 2)
- wnt5b (wingless-type MMTV integration site family, member 5b)
- yap1 (Yes1 associated transcriptional regulator)
- zbtb16a (zinc finger and BTB domain containing 16a)
- znf503 (zinc finger protein 503)

Gene set: neural spine
